Gene group: Mitochondrial complex i (MCI-U)
Species: Drosophila melanogaster
Database: FlyBase gene groups
Identifier: FBgg0001836
Parent terms: subgroup of Mitochondrial oxphos complex variants (OXPHOS-V)

Members (44):
CG40472 mt:ND1 mt:ND2 mt:ND3 mt:ND4 mt:ND4L mt:ND5 mt:ND6 ND-13A ND-13B ND-15 ND-18 ND-19 ND-20 ND-23 ND-24 ND-30 ND-39 ND-42 ND-49 ND-51 ND-75 ND-ACP ND-AGGG ND-ASHI
ND-B12 ND-B14 ND-B14.5A ND-B14.5B ND-B14.7 ND-B15 ND-B16.6 ND-B17 ND-B17.2 ND-B18 ND-B22 ND-B8 ND-MNLL ND-MWFE ND-PDSW ND-SGDH NdufA3 NdufV3 NP15.6
